Relations of Homo sapiens CYB5R3 in MSigDB transcription factor motif sets, through Pathway Commons

CYB5R3 has its expression controlled by FOXF2; GABPA; GABPB2; GATA1; MAZ; NF1; SPI1; TCF3; ZEB1.